Organism: Drosophila melanogaster
Source: Gene Ontology annotations
Aspect: molecular function
Evidence codes: IDA direct assay; IPI physical interaction

Genes annotated directly (2):
- mib2 (mind bomb 2): enables, IPI with sqh PMID:18216171
- Patj (patj): enables, IDA PMID:23128243

GO term: myosin II light chain binding
Binding to a light chain of a myosin II complex.
Identifier: GO:0032033
Parent terms: is a myosin light chain binding; is a myosin II binding
